GO Biological Process Annotations 2015
Organism: Homo sapiens
Source: Harmonizome

## lung ciliated cell differentiation
The process in which a relatively unspecialized cell acquires specialized features of a lung ciliated cell. A lung ciliated cell is a specialized lung epithelial cell that contains a motile cilium for moving substances released from lung secretory cells. (Gene Ontology, GO_0061141)
Genes: NFIB

## gdp phosphorylation
The process of introducing a phosphate group into GDP, guanosine diphosphate, to produce GTP. (Gene Ontology, GO_0061568)
Genes: AK9

## l-alanine catabolic process, by transamination
The chemical reactions and pathways resulting in the breakdown of L-alanine by transamination. (Gene Ontology, GO_0019481)
Genes: AGXT2

## sensory organ boundary specification
The process in which boundaries between a sensory organ and the surrounding tissue are established and maintained. (Gene Ontology, GO_0008052)
Genes: NTF4

## glycine biosynthetic process
The chemical reactions and pathways resulting in the formation of glycine, aminoethanoic acid. (Gene Ontology, GO_0006545)
Genes: AGXT, AGXT2, DHFR, DHFR2, SHMT1, SHMT2

## regulation of intermediate filament depolymerization
Any process that modulates the frequency, rate or extent of the disassembly of intermediate filaments by the removal of monomers from a filament. (Gene Ontology, GO_0030842)
Genes: NES

## transmission of virus
The transfer of virions in order to create new infection. (Gene Ontology, GO_0019089)
Genes: NEDD4

## negative regulation of eosinophil extravasation
Any process that stops, prevents or reduces the frequency, rate or extent of eosinophil extravasation. (Gene Ontology, GO_2000420)
Genes: PTGER4

## extracellular matrix constituent secretion
The controlled release of molecules that form the extracellular matrix, including carbohydrates and glycoproteins by a cell. (Gene Ontology, GO_0070278)
Genes: CCN2, ENG

## tricuspid valve morphogenesis
The process in which the structure of the tricuspid valve is generated and organized. (Gene Ontology, GO_0003186)
Genes: HEY2

## regulation of neutrophil apoptotic process
Any process that modulates the frequency, rate, or extent of neutrophil apoptotic process. (Gene Ontology, GO_0033029)
Genes: ANXA1, CXCR2, HCAR2

## meiotic chromosome movement towards spindle pole
The cell cycle process in which the directed movement of chromosomes from the center of the spindle towards the spindle poles takes place, mediated by the shortening of microtubules attached to the chromosomes. This occurs during meiosis. (Gene Ontology, GO_0016344)
Genes: ACTR2, ACTR3, FMN2

## cellular response to sterol depletion
Any process that results in a change in state or activity of a cell (in terms of movement, secretion, enzyme production, gene expression, etc.) as a result of a stimulus indicating deprivation of sterols. Sterols are a group of steroids characterized by the presence of one or more hydroxyl groups and a hydrocarbon side-chain in the molecule. (Gene Ontology, GO_0071501)
Genes: EIF2A, EIF2AK3, INSIG1, INSIG2, SCAP

## apical constriction
The actin-mediated process that results in the contraction of the apical end of a polarized columnar epithelial cell. (Gene Ontology, GO_0003383)
Genes: EPB41L5, FRMD6, PARD3, ROCK1

## nuclear polyadenylation-dependent trna catabolic process
The chemical reactions and pathways occurring in the nucleus and resulting in the breakdown of an aberrant or incorrectly modified transfer RNA (tRNA) molecule, initiated by the enzymatic addition of a sequence of adenylyl residues (polyadenylation) at the 3' end the target tRNA. (Gene Ontology, GO_0071038)
Genes: EXOSC2, EXOSC3

## sesquiterpenoid catabolic process
The chemical reactions and pathways resulting in the breakdown of sesquiterpenoid compounds, terpenoids with three isoprene units. (Gene Ontology, GO_0016107)
Genes: AKR1B10, AKR1C3

## pyrimidine nucleobase biosynthetic process
The chemical reactions and pathways resulting in the formation of pyrimidine nucleobases, 1,3-diazine, organic nitrogenous bases. (Gene Ontology, GO_0019856)
Genes: CAD, CMPK1, DHODH, UMPS

## spongiotrophoblast differentiation
The process in which a relatively unspecialized cell of the ectoplacental cone acquires specialized features of a spongiotrophoblast of the placenta. A spongiotrophoblast cell is a basophilic cell. (Gene Ontology, GO_0060708)
Genes: ASCL2, GJB5, LIF, SOCS3

## t-helper 1 cell lineage commitment
The process in which a CD4-positive, alpha-beta T cell becomes committed to becoming a T-helper 1 cell, a CD4-positive, alpha-beta T cell specialized to promote immunological processes often associated with resistance to intracellular bacteria, fungi, and protozoa, and pathological conditions such as arthritis. (Gene Ontology, GO_0002296)
Genes: IL4, STAT6

## uterine wall breakdown
The sloughing of the endometrium and blood vessels during menstruation that results from a drop in progesterone levels. (Gene Ontology, GO_0042704)
Genes: TGFB2, TGFB3

## positive regulation of l-dopa decarboxylase activity
Any process that activates or increases the frequency, rate or extent of L-dopa decarboxylase activity. (Gene Ontology, GO_1903200)
Genes: PARK7

## negative regulation of lipoprotein lipid oxidation
Any process that decreases the rate, frequency or extent of lipoprotein lipid oxidation. Lipoprotein lipid oxidation is the modification of a lipoprotein by oxidation of the lipid group. (Gene Ontology, GO_0060588)
Genes: APOD

## heterochromatin maintenance
The chromatin organization process that preserves heterochromatin in a stable functional or structural state. (Gene Ontology, GO_0070829)
Genes: MTHFR, WDHD1

## activation of phospholipase d activity
Any process that initiates the activity of inactive phospholipase D. (Gene Ontology, GO_0031584)
Genes: ARF4, ARL1, CCL5, GNA13, PRKCZ

## cardiac left ventricle formation
The developmental process pertaining to the initial formation of a left cardiac ventricle from unspecified parts. (Gene Ontology, GO_0003218)
Genes: HAND1, TBX5

## catecholamine uptake
The directed movement of catecholamine into a cell. (Gene Ontology, GO_0090493)
Genes: PRKN, PARK7, SNCA

## podosome assembly
The aggregation, arrangement and bonding together of a set of components to form a podosome, an actin-rich adhesion structure characterized by formation upon cell substrate contact and localization at the substrate-attached part of the cell. (Gene Ontology, GO_0071800)
Genes: BIN2, DBNL, FARP2, SH3PXD2B

## trophectodermal cell proliferation
The proliferation of cells in the trophectoderm. (Gene Ontology, GO_0001834)
Genes: ESRRB, ZPR1

## catecholamine secretion
The regulated release of catecholamines by a cell. The catecholamines are a group of physiologically important biogenic amines that possess a catechol (3,4-dihydroxyphenyl) nucleus and are derivatives of 3,4-dihydroxyphenylethylamine. (Gene Ontology, GO_0050432)
Genes: CADPS, LY6E, MECP2, NISCH

## growth plate cartilage chondrocyte differentiation
The process in which a chondroblast acquires specialized structural and/or functional features of a chondrocyte that will contribute to the growth of a bone. A chondrocyte is a polymorphic cell that forms cartilage. (Gene Ontology, GO_0003418)
Genes: NPPC

